Gene list: csa
Species: Homo sapiens
Database: Harmonizome dataset GeneRIF Biological Term Annotations
Set type: biological term
Association: gene-biological term associations from literature-supported statements describing functions of genes
Measurement: association by literature curation

Genes (40):
CXCL12, TP53, SLC19A2, DDB2, GPRASP1, SPARC, ABCB1, CYP3A4, SLC25A38, FST, DDB1, COPS8, PPIA, GLRX5, GTF2H4, HIF1A, CUL4A, CXCR4, CS, YTHDC2, IRF5, SMAD7, ALAS2, CYP3A5, MSTN,
PTEN, ERCC6, PPID, YY1, CRK, DTL, BDNF, ERCC8, SLC6A4, PPIB, AKT1, IFNB1, IL6, EGFR, SLC13A2
